# Oligodontia

Organism: Homo sapiens
Source: Harmonizome dataset DisGeNET Gene-Disease Associations
Set type: disease
Association: gene-disease associations curated from genetic association studies
Measurement: genetic association by data aggregation from genome-wide association and other genetic association studies

Genes (62):
- ANKRD11 (ankyrin repeat domain 11)
- ARHGAP15 (Rho GTPase activating protein 15)
- ATP6V1B2 (ATPase H+ transporting V1 subunit B2)
- AUTS2 (activator of transcription and developmental regulator AUTS2)
- AXIN2 (axin 2)
- BCL11B (BCL11 transcription factor B)
- BCOR (BCL6 corepressor)
- BMP2 (bone morphogenetic protein 2)
- BMP4 (bone morphogenetic protein 4)
- CACNA1S (calcium voltage-gated channel subunit alpha1 S)
- CCBE1 (collagen and calcium binding EGF domains 1)
- CEP152 (centrosomal protein 152)
- CHSY1 (chondroitin sulfate synthase 1)
- CLDN1 (claudin 1)
- DSP (desmoplakin)
- DVL1 (dishevelled segment polarity protein 1)
- DVL3 (dishevelled segment polarity protein 3)
- EDA (ectodysplasin A)
- EDAR (ectodysplasin A receptor)
- EDARADD (EDAR associated via death domain)
- EPHB2 (EPH receptor B2)
- FGFR1 (fibroblast growth factor receptor 1)
- FLNA (filamin A)
- FOXP1 (forkhead box P1)
- FZD2 (frizzled class receptor 2)
- GJB6 (gap junction protein beta 6)
- GLI3 (GLI family zinc finger 3)
- GREM2 (gremlin 2, DAN family BMP antagonist)
- HAND2 (heart and neural crest derivatives expressed 2)
- HNRNPK (heterogeneous nuclear ribonucleoprotein K)
- HUWE1 (HECT, UBA and WWE domain containing E3 ubiquitin protein ligase 1)
- IKBKG (inhibitor of nuclear factor kappa B kinase regulatory subunit gamma)
- IRF6 (interferon regulatory factor 6)
- KCNJ2 (potassium inwardly rectifying channel subfamily J member 2)
- KREMEN1 (kringle containing transmembrane protein 1)
- KRT17 (keratin 17)
- LRP5 (LDL receptor related protein 5)
- LRP6 (LDL receptor related protein 6)
- LTBP3 (latent transforming growth factor beta binding protein 3)
- MAPK1 (mitogen-activated protein kinase 1)
- MSX1 (msh homeobox 1)
- NOL11 (nucleolar protein 11)
- PAX9 (paired box 9)
- PIK3C2A (phosphatidylinositol-4-phosphate 3-kinase catalytic subunit type 2 alpha)
- PITX2 (paired like homeodomain 2)
- POLR3A (RNA polymerase III subunit A)
- POLR3B (RNA polymerase III subunit B)
- POLR3GL (RNA polymerase III subunit GL)
- PORCN (porcupine O-acyltransferase)
- PPP1R15B (protein phosphatase 1 regulatory subunit 15B)
- RPS6KA3 (ribosomal protein S6 kinase A3)
- SATB2 (SATB homeobox 2)
- SH3BP2 (SH3 domain binding protein 2)
- SLC25A24 (solute carrier family 25 member 24)
- SMOC2 (SPARC related modular calcium binding 2)
- SUMO1 (small ubiquitin like modifier 1)
- TGFA (transforming growth factor alpha)
- TP63 (tumor protein p63)
- UBR1 (ubiquitin protein ligase E3 component n-recognin 1)
- WNT10A (Wnt family member 10A)
- WNT10B (Wnt family member 10B)
- WNT5A (Wnt family member 5A)

Link: https://www.disgenet.org/browser/0/1/0/C4082304
